Organism: Sus scrofa
Source: Gene Ontology annotations
Aspect: cellular component
Evidence codes: IBA biological aspect of ancestor

Genes annotated directly (1):
- ZNFX1 (zinc finger NFX1-type containing 1): part of, IBA

GO term: nuclear RNA-directed RNA polymerase complex
A complex required for RNAi mediated heterochromatin assembly. In S. pombe this contains RNA-directed RNA polymerase, a putative helicase and a protein containing a pap25 associated domain.
Identifier: GO:0031380
Synonyms: RDRC
Parent terms: is a RNA-directed RNA polymerase complex; is a nuclear protein-containing complex
